Organism: Mus musculus
Source: miEAA, miRWalk GO mature

microRNAs (18):
- mmu-miR-291a-3p
- mmu-miR-292a-3p
- mmu-miR-324-3p
- mmu-miR-425-5p
- mmu-miR-290a-3p
- mmu-miR-30e-5p
- mmu-miR-293-3p
- mmu-miR-294-3p
- mmu-miR-124-3p
- mmu-miR-29b-3p
- mmu-miR-26a-5p
- mmu-miR-1a-3p
- mmu-miR-149-5p
- mmu-miR-295-3p
- mmu-miR-101a-3p
- mmu-let-7b-5p
- mmu-miR-200a-3p
- mmu-miR-9-5p

microRNA set: GO0001706 endoderm formation
